Gene list: SAP185
Organism: Saccharomyces cerevisiae
Source: YeastEnrichr library PPI Hubs BioGRID 2018
Set type: interaction partners of the named gene

Genes (74):
AHC2 SSD1 TRA1 DIG1 EPL1 SAS10 ATE1 POR1 PHO85 YEF3 BEM2 LST8 KIN3 CDC25 DUR1 RTS3 YRA1 NIP100 CDC33 PUF2 UTP22 PKP1 PUF3 RAT1 SSB1
RRP12 NNF2 KOG1 DBF20 HRR25 MKS1 DED1 CRM1 YMR209C TOR1 SNP1 SIT4 SUP35 SPO21 SBP1 YAF9 ISW1 GCN5 MRK1 GIS2 DHH1 IPP1 SAP185 SGF73 TAF14
MDS3 PCL1 MCO14 TCO89 EAF1 NAB2 TAF4 TUF1 VAM6 CCR4 ARP4 HRK1 CKA2 SSN8 DBF2 IDP1 TSC11 CDC28 SMK1 AKL1 MCM5 ESA1 SYP1 TIP41
